Relations of Homo sapiens TBC1D22B in curated interaction databases, through Pathway Commons

TBC1D22B interacts with A2ML1 (IntAct/BioGRID) [PMID 28514442, 33961781]; ACBD3 (IntAct/BioGRID) [PMID 23572552, 28514442, 33961781]; ACP3 (IntAct/BioGRID) [PMID 28514442, 33961781]; AKR1B10 (IntAct/BioGRID) [PMID 28514442, 33961781]; ALOX12B (IntAct/BioGRID) [PMID 28514442, 33961781]; ALOXE3 (BioGRID) [PMID 33961781]; ANXA8 (IntAct/BioGRID) [PMID 28514442]; AP1B1 (IntAct/BioGRID) [PMID 32296183]; ARF1 (BioGRID) [PMID 35844135]; ARF3 (BioGRID) [PMID 35844135]; ARF5 (BioGRID) [PMID 35844135]; ARF6 (IntAct/BioGRID) [PMID 28514442, 34079125]; ARFGEF1 (IntAct) [PMID 23572552]; ARHGEF9 (IntAct/BioGRID) [PMID 32296183]; ARL8B (IntAct/BioGRID) [PMID 28514442]; ARSF (IntAct/BioGRID) [PMID 28514442, 33961781]; ASAH1 (IntAct/BioGRID) [PMID 28514442]; AZGP1 (IntAct/BioGRID) [PMID 28514442, 33961781]; BET1 (IntAct/BioGRID) [PMID 29568061]; BLZF1 (IntAct/BioGRID) [PMID 32296183]; CALCOCO2 (IntAct/BioGRID) [PMID 25416956]; CALML5 (IntAct/BioGRID) [PMID 28514442, 33961781]; CAPG (IntAct/BioGRID) [PMID 28514442, 33961781]; CAPN1 (IntAct/BioGRID) [PMID 28514442, 33961781]; CAPNS2 (IntAct/BioGRID) [PMID 28514442, 33961781].
TBC1D22B interacts with CARD10 (IntAct/BioGRID) [PMID 32296183]; CASP14 (IntAct/BioGRID) [PMID 28514442, 33961781]; CAV1 (BioGRID) [PMID 34079125]; CCDC57 (IntAct/BioGRID) [PMID 25416956]; CCDC88B (IntAct/BioGRID) [PMID 32296183]; CD207 (IntAct/BioGRID) [PMID 28514442, 33961781]; CD226 (BioGRID) [PMID 33961781]; CDH1 (BioGRID) [PMID 25468996]; CDR2 (IntAct/BioGRID) [PMID 25416956, 29892012]; CEP63 (IntAct/BioGRID) [PMID 32296183]; CEP70 (IntAct/BioGRID) [PMID 32296183]; CHI3L2 (IntAct/BioGRID) [PMID 28514442, 33961781]; COG6 (IntAct/BioGRID) [PMID 32296183]; CPA4 (IntAct/BioGRID) [PMID 28514442, 33961781]; CPM (IntAct/BioGRID) [PMID 28514442]; CRYBG1 (IntAct/BioGRID) [PMID 28514442, 33961781]; CST6 (IntAct/BioGRID) [PMID 28514442]; CTSH (IntAct/BioGRID) [PMID 28514442, 33961781]; CTSV (IntAct/BioGRID) [PMID 28514442, 33961781]; DAPK1 (IntAct/BioGRID) [PMID 29513927]; DDIT4L (IntAct/BioGRID) [PMID 32296183]; DEUP1 (IntAct/BioGRID) [PMID 25416956, 29892012]; DSG1 (IntAct/BioGRID) [PMID 28514442, 33961781]; DSP (BioGRID) [PMID 33961781]; EBAG9 (BioGRID) [PMID 34079125].
TBC1D22B interacts with ECM1 (IntAct/BioGRID) [PMID 28514442, 33961781]; EFHC2 (IntAct/BioGRID) [PMID 32296183]; ELAVL1 (BioGRID) [PMID 19322201]; ELOVL5 (BioGRID) [PMID 34079125]; EPHA5 (IntAct/BioGRID) [PMID 35384245]; EPPK1 (IntAct/BioGRID) [PMID 28514442, 33961781]; EPS8L1 (IntAct/BioGRID) [PMID 28514442, 33961781]; EVPL (IntAct/BioGRID) [PMID 28514442, 33961781]; EXOC8 (IntAct/BioGRID) [PMID 32296183]; FGFR1 (IntAct/BioGRID) [PMID 35384245]; FHL3 (IntAct/BioGRID) [PMID 32296183]; FLG (BioGRID) [PMID 33961781]; FLG2 (BioGRID) [PMID 33961781]; FSCN2 (BioGRID) [PMID 33961781]; FXR1 (IntAct/BioGRID) [PMID 32296183]; FXR2 (IntAct/BioGRID) [PMID 25416956, 29892012, 31515488]; GDPD3 (BioGRID) [PMID 33961781]; GFAP (IntAct/BioGRID) [PMID 32296183]; GFUS (BioGRID) [PMID 33961781]; GJA1 (BioGRID) [PMID 34079125]; GJD3 (BioGRID) [PMID 34079125]; GLUL (IntAct/BioGRID) [PMID 28514442, 33961781]; GM2A (IntAct/BioGRID) [PMID 28514442, 33961781]; GOLGA2 (IntAct/BioGRID) [PMID 27107012, 32296183]; GSDMA (IntAct/BioGRID) [PMID 28514442, 33961781].
TBC1D22B interacts with GYPA (BioGRID) [PMID 33961781]; HAL (IntAct/BioGRID) [PMID 28514442, 33961781]; HMG20A (IntAct/BioGRID) [PMID 32296183]; HMOX1 (IntAct/BioGRID) [PMID 28514442, 33961781]; HOMER3 (IntAct/BioGRID) [PMID 32296183]; HOOK2 (IntAct/BioGRID) [PMID 32296183]; HSD17B14 (IntAct/BioGRID) [PMID 25416956, 29892012, 32296183]; IGHG1 (IntAct) [PMID 28514442]; IGHG2 (IntAct) [PMID 28514442]; IGKC (IntAct) [PMID 28514442]; IKZF3 (IntAct/BioGRID) [PMID 25416956, 29892012, 31515488, 32296183]; IL1RN (IntAct/BioGRID) [PMID 28514442, 33961781]; IL36RN (IntAct/BioGRID) [PMID 28514442, 33961781]; IVL (IntAct/BioGRID) [PMID 28514442, 33961781]; KIFC3 (IntAct/BioGRID) [PMID 32296183]; KLK10 (IntAct/BioGRID) [PMID 28514442, 33961781]; KLK7 (IntAct/BioGRID) [PMID 28514442, 33961781]; KRT34 (IntAct/BioGRID) [PMID 32296183]; KRT40 (IntAct/BioGRID) [PMID 25416956, 29892012]; LAMP1 (IntAct/BioGRID) [PMID 29568061, 34079125]; LAMP2 (BioGRID) [PMID 34079125]; LAMP3 (BioGRID) [PMID 34079125]; LAMTOR1 (BioGRID) [PMID 34079125]; LCN2 (IntAct/BioGRID) [PMID 28514442, 33961781]; LGALS7 (IntAct/BioGRID) [PMID 28514442, 33961781].
TBC1D22B interacts with LGALS7B (IntAct/BioGRID) [PMID 28514442, 33961781]; LHX8 (IntAct/BioGRID) [PMID 32296183]; LIMS1 (IntAct/BioGRID) [PMID 32296183]; LRRK2 (IntAct/BioGRID) [PMID 29513927]; MAD2L1 (IntAct) [PMID 23572552]; MFHAS1 (IntAct/BioGRID) [PMID 29513927]; MID2 (IntAct/BioGRID) [PMID 32296183]; MTUS2 (IntAct/BioGRID) [PMID 30886144, 32296183]; NCCRP1 (IntAct/BioGRID) [PMID 28514442]; NEU2 (IntAct/BioGRID) [PMID 28514442, 33961781]; NLRP10 (IntAct/BioGRID) [PMID 28514442, 33961781]; NRAS (BioGRID) [PMID 30639242]; NT5C3A (IntAct/BioGRID) [PMID 28514442, 33961781]; OTULINL (BioGRID) [PMID 31056421]; PICK1 (IntAct/BioGRID) [PMID 32296183]; PLA2G4D (BioGRID) [PMID 33961781]; PLA2G4E (IntAct/BioGRID) [PMID 28514442, 33961781]; PLBD1 (IntAct/BioGRID) [PMID 28514442, 33961781]; PLEKHG4 (IntAct/BioGRID) [PMID 32296183]; PNMA5 (IntAct/BioGRID) [PMID 25416956, 29892012]; POF1B (IntAct/BioGRID) [PMID 28514442, 33961781]; PPL (IntAct/BioGRID) [PMID 28514442, 33961781]; PPP2R5A (BioGRID) [PMID 28514442]; PPP2R5B (BioGRID) [PMID 28514442]; PRPF31 (BioGRID) [PMID 33961781].
TBC1D22B interacts with PSMD10 (BioGRID) [PMID 28514442, 33961781]; PYCR3 (IntAct) [PMID 23572552]; RAB11A (BioGRID) [PMID 34079125, 37232246]; RAB25 (BioGRID) [PMID 37232246]; RAB4A (BioGRID) [PMID 34079125]; RAB5A (BioGRID) [PMID 34079125]; RAB9A (BioGRID) [PMID 34079125]; RBM10 (IntAct/BioGRID) [PMID 25416956]; RBM48 (IntAct/BioGRID) [PMID 32296183]; REL (IntAct/BioGRID) [PMID 32296183]; RNASE7 (IntAct/BioGRID) [PMID 28514442]; RNF149 (BioGRID) [PMID 33961781]; RNF43 (BioGRID) [PMID 34702444]; S100A16 (IntAct/BioGRID) [PMID 28514442, 33961781]; S100A7 (IntAct/BioGRID) [PMID 28514442, 33961781]; S100A7A (IntAct/BioGRID) [PMID 28514442, 33961781]; S100A8 (IntAct/BioGRID) [PMID 28514442, 33961781]; S100A9 (IntAct/BioGRID) [PMID 28514442, 33961781]; S100P (IntAct/BioGRID) [PMID 28514442, 33961781]; SBSN (IntAct/BioGRID) [PMID 28514442, 33961781]; SCEL (BioGRID) [PMID 33961781]; SDR16C5 (IntAct/BioGRID) [PMID 28514442, 33961781]; SDR9C7 (IntAct/BioGRID) [PMID 28514442, 33961781]; SERPINA3 (IntAct/BioGRID) [PMID 28514442, 33961781]; SERPINB1 (IntAct/BioGRID) [PMID 28514442, 33961781].
TBC1D22B interacts with SERPINB13 (IntAct/BioGRID) [PMID 28514442, 33961781]; SERPINB3 (IntAct/BioGRID) [PMID 28514442, 33961781]; SERPINB4 (IntAct/BioGRID) [PMID 28514442, 33961781]; SERPINB5 (IntAct/BioGRID) [PMID 28514442, 33961781]; SERPINB7 (IntAct/BioGRID) [PMID 28514442, 33961781]; SERPINB8 (IntAct/BioGRID) [PMID 28514442, 33961781]; SIAH1 (IntAct/BioGRID) [PMID 25416956]; SIGLECL1 (IntAct/BioGRID) [PMID 28514442, 33961781]; SLAIN1 (IntAct/BioGRID) [PMID 32296183]; SMPD3 (BioGRID) [PMID 33961781]; SORBS3 (IntAct/BioGRID) [PMID 25416956, 29892012]; SPATA2 (IntAct/BioGRID) [PMID 32296183]; STAT3 (IntAct/BioGRID) [PMID 28514442, 33961781]; STS (IntAct/BioGRID) [PMID 28514442, 33961781]; STX6 (BioGRID) [PMID 34079125]; STX7 (BioGRID) [PMID 34079125]; SULT2B1 (IntAct/BioGRID) [PMID 28514442, 33961781]; TACC3 (IntAct/BioGRID) [PMID 25416956, 29892012, 32296183]; TACSTD2 (BioGRID) [PMID 33961781]; TBC1D22A (IntAct/BioGRID) [PMID 28514442, 33961781]; TEPSIN (IntAct/BioGRID) [PMID 32296183]; TEX11 (IntAct/BioGRID) [PMID 25416956]; TGM1 (IntAct/BioGRID) [PMID 28514442, 33961781]; TGM3 (IntAct/BioGRID) [PMID 28514442, 33961781]; TGOLN2 (IntAct/BioGRID) [PMID 29568061].
TBC1D22B interacts with TMEM17 (IntAct/BioGRID) [PMID 26638075]; TMEM216 (IntAct/BioGRID) [PMID 26638075]; TMT1A (BioGRID) [PMID 34079125]; TNIP2 (BioGRID) [PMID 27609421]; TP53BP2 (IntAct/BioGRID) [PMID 25416956, 29892012, 30886144]; TRIM23 (IntAct/BioGRID) [PMID 25416956, 29892012, 31515488, 32296183]; TRIM27 (IntAct/BioGRID) [PMID 25416956, 29892012]; TRIM29 (IntAct/BioGRID) [PMID 28514442, 33961781]; TRIM54 (IntAct/BioGRID) [PMID 25416956, 29892012, 31515488]; TRIP6 (IntAct/BioGRID) [PMID 32296183]; TYMP (IntAct/BioGRID) [PMID 28514442, 33961781]; USP7 (IntAct) [PMID 23572552]; VPS52 (IntAct/BioGRID) [PMID 25416956, 29892012, 32296183]; YWHAB (IntAct/BioGRID) [PMID 24255178]; YWHAE (BioGRID) [PMID 35271311]; YWHAG (IntAct/BioGRID) [PMID 35271311, 36931259]; YWHAH (IntAct/BioGRID) [PMID 28514442, 33961781, 36931259]; YWHAZ (BioGRID) [PMID 35271311]; ZFP90 (IntAct/BioGRID) [PMID 32296183]; ZFPL1 (BioGRID) [PMID 34079125]; ZNF438 (IntAct/BioGRID) [PMID 32296183]; ZNF76 (IntAct/BioGRID) [PMID 32296183]; ZSCAN4 (IntAct/BioGRID) [PMID 32296183].